Organism: Homo sapiens
Source: Enrichr library PheWeb 2019
Set type: genes mapped to variants associated with a trait
Resource: http://pheweb.sph.umich.edu/

Genes (45):
ARHGAP6 ATXN1 BCL11B CDKN2AIP COL25A1 CSMD1 CTSO DDAH2 DRICH1 ENSG00000272781 FHIT GABRB3 GTF2I HLA-C IGSF9B LHX3 LY6G6C MDGA2 MICA MICAL3 MICB MLIP MPIG6B MREG MSH5
MSH5-SAPCD1 NCR3 NEU1 PCSK5 PNLIP PNPLA3 SALL3 SAMM50 SCN8A SNHG32 SNX16 SPANXN4 STMN2 TENT5C TP63 TRPM8 TTC6 VWA7 ZFP28 ZNF486

Gene list: Chronic liver disease and cirrhosis
